GO term: pyrimidine nucleoside transport
Species: Macaca mulatta
Database: Gene Ontology annotations
Description: The directed movement of a pyrimidine nucleoside, a pyrimidine base covalently bonded to a ribose or deoxyribose sugar, into, out of or within a cell, or between cells, by means of some agent such as a transporter or pore.
Identifier: GO:0015864
Parent terms: is a nucleoside transport
Child terms with annotated genes: cytidine transport (3); uridine transmembrane transport (7)
Aspect: biological process
Evidence codes: IBA biological aspect of ancestor

Genes annotated directly (1):
- SLC28A3 (solute carrier family 28 member 3): involved in, IBA

Further genes annotated to more specific terms (6):
- HSP90AB1 (heat shock protein 90 alpha family class B member 1)
- SLC28A1 (solute carrier family 28 member 1)
- SLC28A2 (solute carrier family 28 member 2)
- SLC29A1 (solute carrier family 29 member 1)
- SLC29A2 (solute carrier family 29 member 2)
- SLC29A3 (solute carrier family 29 member 3)
